Organism: Mus musculus
Source: miEAA, miRTarBase mature

microRNAs (1):
- mmu-miR-149-5p

microRNA set: Bcas3
